Organism: Mus musculus
Source: Enrichr library Allen Brain Atlas
Set type: genes expressed above or below the brain average in a brain structure
Resource: http://www.brain-map.org/

Up-regulated or higher (301):
Aanat, Abca7, Acadl, Adam19, Adgre1, Adgrg7, Agmo, Akap12, AKR1C3, Alkbh4, Allc, Ambn, Amdhd2, Ankar, Ankfn1, Ankle1, Anxa4, Aox1, Apoa1, Atg7, Bcs1l, Bfsp2, Birc3, Bltp3a, Bpifa1,
Brs3, C19ORF47, C1ORF234, C1ORF74, Calcb, Calcr, Casp14, Cass4, Cast, Cav1, Ccdc182, Ccdc34, Ccne2, Ccs, Cd151, Cd55, Cela1, Cenpq, Chodl, Chpt1, Chtf18, Cideb, Cldn10, Cldn7, Cln3,
Col14a1, Col4a2, Col5a2, Col9a1, Copb2, Cpt1a, Crabp2, Crbn, Creb3l3, CST9L, Cyp1b1, Cyp7a1, Cyth2, Dcbld1, Ddb2, Dffa, Dio1, Dlgap5, Crp, Dnai7, Dock11, Dock8, Dpp4, Dqx1, Eaf2,
Edaradd, Edem1, Edn2, Edn3, Egfl7, Elof1, F2rl3, Fabp6, Fancc, Fars2, Fcgbp, Fermt3, Flt3l, Foxa3, Foxr1, Fsip2, Fzd6, Fzd9, Gbgt1, Gbx2, Gem, Ggcx, Ghsr, Golim4, Gpha2,
Gphb5, Gpr82, Gpr84, Gpr87, Gpx7, Grap2, Grin3b, Gsdmd, Gsdme, Gstm3, Gtf3c5, Guca1a, Hal, Haus4, Hdac10, HLA-A, Hsf2, Hspb1, Htr6, Hunk, Il6ra, Inhbc, Ints9, Irak3, Irgm1,
Itga4, Itga6, Itpr3, Izumo1, Kcna10, Kcna7, Kcnj14, Kctd5, KIAA1751, Klkb1, Kpna7, Krcc1, Krt28, Krt36, Lad1, Lamb2, Lats1, Layn, Lcn12, Lcorl, Lgals1, Lims1, Lrat, Lrrc42, Lrrc63,
Lrsam1, Lsm2, Lsm3, Marchf1, Mcam, Mecom, Mettl21a, Mfsd6l, Mgp, Mitf, Mlana, Atr, Mmp3, Morn3, Mrpl54, Msn, Mtap, Mthfd2, Naglu, Napepld, Ncr1, Ndc80, Neil2, Ninj1, Nipsnap3a,
Nlrp12, Npepl1, Nr2c2ap, Nrap, Nrg4, Nudcd2, Nudt7, Nup210l, Nxnl2, Ocm, Or13g1, Or4k1, Pacrg, Palb2, Palld, Panx1, Pappa, Parp16, Parvg, Pcnx3, Pcyt1a, Pcyt1b, Peli2, Peli3, Pigf,
Ggt1, Pla2g4a, Plce1, Plekhg4, Plscr4, Pou2af1, Ppp1r27, Prap1, Prmt6, Prnd, Prrg1, Prune2, Psapl1, Ptov1, Pwwp3b, Rapgef6, Rarres1, Rbm4b, Rbmx2, Relb, Rinl, Rnf135, Rorc, Rpl12, Rps13,
Rptn, Rspo2, Rsu1, Rtn4ip1, Rwdd2b, Ryk, S100a10, Sarm1, Sbno2, Serping1, Shq1, Shroom1, Siah3, Sit1, Skap1, Slamf7, Slc15a5, Slc18a3, Slc1a7, Slc25a47, Slc26a5, Slc33a2, Slc35f2, Slc44a3, Slurp1,
Smpx, Snx8, Spr, Sprr3, Spsb2, Sptlc3, Srms, Stab1, Stk31, Stk32a, Sycn, Sync, Syt15, Taf1d, Tap1, Tapt1, Tbc1d2b, Tex101, Tfb1m, Tigd4, Tirap, Tmem125, Tmem167, Tmem219, Tmem43,
Tnni3k, Tnnt2, TPD52L3, Trdn, Trex2, Trim42, Ttbk1, Ttk, Ttc9c, Ucp3, Unc119, Vars1, Wdr72, Wnt10b, Zbtb49, Zbtb6, Zdhhc19, Zfp263, Zfp296, Zfp503, Zfp518a, Zfp618, Zfp689, ZNF189, ZNF420,
ZNF559-ZNF177

Down-regulated or lower (300):
Abhd12, Acin1, Aco1, Aco2, Acta1, Actc1, Actn2, Aip, Ak1, Akap8l, Amd1, Aplp2, App, Arf1, Arfgap2, Arhgap27, Arhgef17, Arhgef3, Armc5, Arrb2, Atf4, Atp1b2, Atp2b3, Atp6v0a2, Atp6v0b,
Atp6v1b2, Atp6v1c1, Atxn2l, Aurka, Barhl2, Bbc3, Bex1, Bhlhe23, Bop1, Brwd1, Bub3, C11ORF58, C12ORF55, C16ORF91, C1ORF43, C5ORF34, C5ORF51, Ca8, Cadm4, Capza1, Caskin1, Cct2, Cd200r1l, Cdc27, Cdk14,
Chchd3, Chga, Chgb, Chrnb2, Cirsr, Clip2, Clp1, Cox7b, Creld2, Cstf2, Ctbp1, Ctsf, Cul1, Cutc, Ddx17, Ddx5, Dennd5a, Dip2a, Dlg1, Dlst, Dnajb13, Dner, Dnm1, Dop1b, Dph2,
Drap1, Dtx1, Dusp3, Dusp9, E2f1, Eef1a1, Eef2kmt, Efnb1, Eftud2, Eif2ak2, Eif2b1, Eif4a1, Erap1, Erbb4, Ero1a, Ezh2, Far1, Fbxl5, Fbxo22, Fgf14, Fkbp15, Fuca1, Gabbr1, Gas1, Gdi1,
Ggnbp2, Gjb2, Glipr1l2, Gnb2, Gpbp1, Gpi1, Gpr37, Grik1, Gtf2a1, Gtf2f1, Hacl2, Hddc3, HMP19, Hnrnph3, Hsp90ab1, Hspa8, Hyou1, Ifnar1, Igfbpl1, Igsf8, Il10rb, Ilf3, Ina, Ip6k1, Irx1,
Itfg1, Itga11, KIAA0100, Klhdc3, Krabd3, Krtcap3, Kynu, Lancl1, Lcn6, Lhx9, Lmo4, LOC102288414, Luc7l2, Madd, Malt1, Man1b1, Mansc1, Mapk8ip1, Lpcat4, Mdga1, Mdh1, Mdm4, Med12l, METTL2A, Mlf2,
Mmp27, Mpp3, Mus81, Myd88, Nap1l5, Napb, Nars1, Naxe, Ncam2, Ncdn, Ndfip1, Ndrg3, Ndufs1, Necap1, Nktr, Nlgn3, Nmnat2, Nob1, Ntan1, Ntm, Nudt2, Ocln, Optc, P4hb, Pacc1,
Paf1, Pcp4, Pdxp, Pef1, Pes1, Pex16, Phc1, Pim1, Pisd, Pla2g4e, Pmvk, Pou3f2, Ppia, Ppp2r2c, Ppp2r3a, Ppp6r3, Prep, Prepl, Prkg1, Prrc2a, Prrc2c, Psmd4, Lars1, Pwwp2a, Qpctl,
Rab11b, Rab11fip3, Rad21, Rangap1, Rasgrf1, Rcn2, Rd3, Reep5, Rela, Rhpn2, Ripply3, Rnf215, Rpf2, Rpl10, Rpl7, Rpn1, Samd7, Samsn1, Sbf1, Scg5, Scrn1, Sema4g, Serpinb8, Sap130, Sfxn1,
Sh2b1, Shmt2, Sik2, Slc25a27, Slc26a7, Slc27a1, Slc39a7, Smap2, Smarca2, Smarcc2, Snap25, Snapc3, Sncb, Sos1, Spag9, Sparcl1, Spop, Sqstm1, Srek1, Srfbp1, Srgap3, St13, Stk25, Stmn2, Stox2,
Stx1b, Sv2a, Syngr3, Synj1, Syt1, Taf6, Tbce, Tfcp2, Thrap3, Thy1, Tifab, Tm2d3, Tmc8, Tmed10, Tmem109, Tmem138, Tmem201, Tmem50b, Tob1, Trank1, Tspoap1, Ttc3, Ttyh3, Tubb2b, Ubl3,
Unc80, Usf1, Usp10, Vash2, Vegfa, Vgf, Vps28, Vps37b, Vrk1, Washc1, Wfdc1, Rad51, Ythdf3, Ywhae, Zfp12, Zfp207, Zfp551, Zfp664, Zfp830, Zfyve27, Zmym5, Zmynd8, ZNF780A, Zranb1, Zscan22

Gene list: retrotrapezoid nucleus
